# Phenylpyruvic acid

Organism: Homo sapiens
Source: Harmonizome dataset HMDB Metabolites of Enzymes
Set type: metabolite
Association: protein-metabolite associations by manual literature curation
Measurement: association by literature curation

Genes (7):
- GOT1 (glutamic-oxaloacetic transaminase 1)
- GOT2 (glutamic-oxaloacetic transaminase 2)
- KYAT1 (kynurenine aminotransferase 1)
- IL4I1 (interleukin 4 induced 1)
- TAT (tyrosine aminotransferase)
- MIF (macrophage migration inhibitory factor)
- HPD (4-hydroxyphenylpyruvate dioxygenase)

Link: http://www.hmdb.ca/metabolites/HMDB00205
